GO0005788 endoplasmic reticulum lumen
Rattus norvegicus, miEAA, miRWalk GO mature

microRNAs (5):
rno-miR-292-5p, rno-miR-215, rno-let-7e, rno-miR-322-5p, rno-miR-27a-3p
